MT-ND5
Homo sapiens, miEAA, NPInter mature

microRNAs (2):
hsa-miR-1180-3p hsa-miR-186-3p
